# Microphthalmia

Organism: Homo sapiens
Source: Harmonizome dataset DISEASES Text-mining Gene-Disease Association Evidence Scores 2025
Set type: disease
Association: gene-disease associations from automated text-mining of biomedical literature
Measurement: association by text-mining

Genes (977):
MITF VSX2 PAX6 TFE3 TFEC FOXE3 OTX2 TFEB MFRP PRSS56 STRA6 TYR HCCS GJA8 TMEM98 DCT GDF6 MAB21L2 TYRP1 SIX3 SOX2 CRYBA4 PITX3 SIX6 GJA3
SMCHD1 CRYGS ATOH7 VAX1 PITX2 RAB3GAP1 PAX2 SOX10 MC1R VAX2 BMP4 ALDH1A3 RAX CRYBB1 BCOR RAB3GAP2 SHH NAA10 CHD7 BEST1 CRYBB2 CRYAA BFSP2 FOXC1 TENM3
ASPSCR1 MAB21L1 CRYGD MYRF BFSP1 TBC1D20 LHX2 PORCN CRYBB3 CRYBA1 PAX3 VSX1 SMOC1 TFAP2A NAA15 CRX COX7B HESX1 SRY CTSK RARB PMEL RHO RAB18 MIP
BMP7 B3GLCT ZIC2 MTOR MAF CREB1 ARHGAP6 GDF3 POMC ESX1 SOX3 CTNNB1 C1QTNF5 TDRD7 RPE65 KIT NONO POMT1 NDP POMT2 FOXD3 OTP MLANA RRAGC CYP1B1
TMEM216 GJA1 FLCN NDUFB11 POU4F2 FREM2 NR2E3 RDH5 LRAT CC2D2A SOX9 TP53 ABCB6 TMEM114 FGF8 FREM1 PRCC RPGRIP1L GLI3 CRYGC CEP290 ISL1 HINT1 GPR143 FRAS1
RRAGA TRPM1 CLTC TMEM67 ACTB TCTN2 SOX11 CRYGA GLI2 AKT1 TCTN1 ALX3 GAPDH ZNF408 EYA1 FZD4 ALX1 MCOLN1 PHC3 SPI1 NFATC1 FANCC OCRL ARL13B POMGNT1
TGFB1 OTX1 TBC1D32 SFPQ SOX1 ACP5 TMX3 RPGR CDON COL4A1 NEUROD1 FZD5 RLBP1 MSX1 HYPK ZKSCAN3 ALDH1A2 PTCH1 DNAH8 PXDN OCA2 GPNMB TCTN3 FANCD2 LUC7L3
FANCA KARS1 FAM111A SQSTM1 DAG1 DUX4 RRAGD LIM2 RDH10 EFNA5 CRYBA2 TUBGCP4 SLC38A8 LRP5 B9D1 TNFSF11 TSC2 H3-4 TRIM8 H3C13 H3-5 ULK1 RXYLT1 FKTN H3-3B
ELP4 CLCN7 SMAD9 LEF1 CRYAB TMEM231 H3C12 C12orf57 SLC16A12 ZPR1 PRPH2 TSPAN12 ABCA4 KERA GLI1 MYOC FGF9 PRPF31 FOXN4 B9D2 GSK3B LTBP2 RPGRIP1 RBM10 CAPN15
NEUROG2 CYP26C1 KITLG B3GALNT2 RBP1 CPAMD8 PCGF1 NR2F2 FGF4 OSTM1 MEIS2 DNASE2B FGF10 PDE6B FOXG1 RCVRN HMX1 PIAS3 MSX2 PRKACG LAMP1 MYC PRKACA PRKACB RDH12
ALX4 SNX3 AIPL1 RARS1 GRIPAP1 SALL2 PXDNL RBP4 CYP26A1 NAA50 FGF3 ATG5 ARL6IP1 POU3F2 FGF17 NPHP1 GNAT2 BRAF TMEM107 FGF7 WIPI1 SLC24A5 TULP1 GFAP SIPA1L3
PDE6D FANCB RASA1 FANCG RBM24 RRAGB CSF1R DCSTAMP GLB1 PIK3CA CDKN2A CASP3 LTBP3 UVRAG FGF5 FGF16 ATG7 FGF22 FGF20 FGF18 ZNF644 FYCO1 FGF6 SLC45A2 FOS
SLC25A24 NR2F1 TBX5 TCOF1 PRR12 MLPH CPLANE1 RAX2 ARR3 SMARCA4 PROX1 ASIP OFD1 RP1L1 AMELX FNBP4 ATG9B SOX21 FKRP FANCI CTSD PIK3CG WNT7B DCDC1 LMX1B
PIK3CB TUBB3 TOGARAM1 PIK3CD ELAVL3 FGFR2 BCL6 SIX1 RARA FBN1 SALL1 EWSR1 PTF1A RAB27A YAP1 CRIM1 ANOS1 CDH1 KIF7 KDM2B DVL2 FNIP1 CDH2 EFNB1 USH2A
AHI1 MAPK1 LHX4 SMO ASCL1 JUN COL4A2 NPHP4 POMGNT2 BECN1 DMBX1 TENM1 FGF2 CALD1 CHMP4B TBX2 POU4F1 NEUROD4 CHRD ALB EMX2 BCL2 WT1 HES5 FOXL2
ZEB2 IQCB1 SYP NES GPR161 TRIM43 FANCL EDN3 NRAS EP300 MAP1LC3B ATG13 HNF4A FGFR1 CDH17 MBD3L2 FOXC2 EYA2 CCND1 IFT140 MYO5A MAPK3 EDNRB GALK1 ZIC1
LAMP2 PAX7 USF2 EFNB2 PAX8 ZIC3 PIK3C3 CALM3 IFT54 GABARAPL1 DSEL INS RERE LHX3 PPARGC1A TBCE ARID1B WNT5A ZFPM1 NAA20 RHEB PRKCA EGF TJP1 GJE1
HSF4 FNIP2 OLFM2 CDKN1C POU1F1 RPTOR PACS1 COL11A1 LRP6 COL2A1 NRL CALML4 CALML6 CYP26B1 CALML3 PTEN CALML5 ZC3H7B GBX2 SOX8 CCDC102B DLX5 MED15 DNMBP EPHA2
ATP6V1H PTCH2 SNAI2 LRIT2 LOX KMT2D TFAP2B ATP6V0D2 ATF4 MKS1 NOG GABARAP PITX1 WNT2B LAMA2 KCNJ13 KRT12 ALDH1A1 PARP14 ADAMTS17 MYO10 OSCAR INPP5K AXIN2 CRYGB
NCOA6 KIF11 TGIF1 AXL CD34 CEP120 WDR36 BRIP1 PQBP1 MYOD1 SOX4 GAS1 ENO2 IFT88 HIF1A GUCY2D RBPJ RDH8 RB1CC1 GPATCH3 CDC42 KAT2B RBP3 ATG16L1 ROM1
RNF2 HINFP EYS PAX9 ATF1 INPP5B GATA4 RARG SLC38A9 SPATA7 SLX4 GJD2 ACTG1 OPN1SW FANCF P3H2 JAG1 GABARAPL2 CPLX3 GMPPB BBS1 POU5F1 RORB SLC7A14 BMP2
CDKN1B NEUROG1 GNRH1 SRC IGF1 ERCC6 VPS11 SOX12 HMGB3 RUNX2 TUBGCP6 WNT1 IKBKG MEIS1 CEP164 CTSB CNGB3 FRMD7 POMK WNT10A KHSRP SUFU NFIA CALB1 DKK1
TBL1X IL6 SDHC ATG14 TFAP2C GRM6 LRP2 OPTN POLR1D RAB2A CDK4 NF1 FANCE TBX1 OPN4 SIRT1 MME LCA5 MET RAI2 FN1 COL21A1 SDR9C7 OPN1LW TRPM3
BCO1 FANCM NECTIN1 MERTK ZSCAN4 AGK KAT2A MYH14 CALB2 COQ2 IL1B KIAA0586 CD68 HSPG2 IMPDH1 GCNT2 GJB2 NEO1 AGRN LSS FIGN TGFB2 NECTIN3 MYO7A COL4A5
PDE6A MDM2 TFAP2E NTRK1 MMP9 BANF1 RXRG ADAMTS18 FSCN2 PHGDH BIRC7 MYOG TNF SLC4A11 NPHP3 STAT3 SOX5 KDM6A FAAP100 IFT172 PGAP1 TMEM237 DLX1 NUP188 CRPPA
WDR37 LHX1 CNGB1 COL8A2 HNF1B CCNB3 IMMP1L INPP5E DLX2 ERCC4 VPS13B CSF1 CALCOCO2 PLEKHA7 GRIFIN WNT4 PCNT GDF5 ATG12 ZFPM2 KAT6B EMX1 MAP4K3 NAA60 PRDM13
RPS6KB1 FOXD1 NBR1 PRKCB HSPA4 GNAQ RDH11 ERCC2 SMAD4 PROKR2 SIX5 CDKN1A MAB21L3 EFTUD2 PROP1 LAMTOR1 RABGAP1 GRK1 DNAJC2 ELN PDGFRA FOXF1 KRT7 PDE6H CNGA3
SFRP2 NKX2-1 SMARCB1 SMAD3 RAB8A SDHB FOXO1 ADAMTSL4 RABIF FGFR3 RHOA MYCN DHCR7 CARM1 FOXI2 SMARCE1 NOTCH2 HDAC9 BCORL1 CYCS CKMT2 PRPF8 CKMT1B NKX2-2 NTN1
NCOR1 CTSS ZSCAN10 GATA2 CKB CKM CTCF USF1 DPM3 OPN1MW HINT2 BRCA1 CREBBP B4GAT1 ADCY10 FBN2 NFKB1 PCMTD1 CTDP1 BCO2 FOXI1 DNTT DARS1 ATG3 LHX8
PRRX1 PCNA CITED2 TRAF6 CDK2 ATM DOCK6 XBP1 COX15 WFS1 CCND2 POTEF BMP5 HSPA8 TUBA1A ATG10 ARHGAP31 STUB1 FOXA2 FAT1 FAM161A WNT3A EVC2 DKK3 WDR19
GNGT1 PIKFYVE DICER1 CNTLN PCARE AXIN1 IFNG KLF4 FRZB WNT8B TBX3 TULP3 RPL5 BARHL2 DKK2 RXFP2 HPRT1 NPC1 TSPAN10 PINK1 ERCC5 IPO8 ISL2 IL1A PPARA
DNMT1 MPDZ RAB5A USH1C AMACR ATG101 WFDC1 MAP1LC3A FAAP24 IHH LGALS4 FH ATF6 ATG9A GATA6 CACNA1F ZBTB8B EGFR SOX6 VPS35L DNAJC24 SMOC2 PTPN11 BNIP3 PDGFRB
RBBP4 OLIG2 IFT20 KIF3A DOLK TP63 TMEM217 RGR BMP3 BMPR1B FGF13 DYNC2H1 WIPI2 SERPINF1 VPS18 LGR4 EOMES ADAMTS19 EDN1 TSC1 VIM HRAS IPO13 ISOC1 COL18A1
PDE6C INVS SOX15 RD3 ERCC8 SLC25A41 OSGEP SH3PXD2B SMAD2 FAM9A POU4F3 NEK10 RNF10 HDAC1 SPARC H2AC20 TYRO3 CDKN3 TMEM260 H2AC18 TCF3 NOTCH1 MAP1A TMTC1 PHOX2A
GJB1 DISP1 NANOG TERT COL1A1 PAX4 IFT80 BHLHE22 HTT HOXA2 IRF6 CSPP1 HGF SIX4 RNF170 KAT6A FLNA NR2E1 LTK ZIC5 LHX5 STX17 ZFP62 NAA11 RBMY1A1
SAG SFRP1 NDST2 GUCA1B PLK4 FOXO3 TMEM11 NKX2-5 BIVM-ERCC5 RPL11 CCDC22 BBS5 WDR62 SOX7 CLDN34 SOX14 RSPO1 SIX2 TENM2 MAML3 DLX6 LEUTX FOXI3 COL4A4 CDH19
SCML2 ULK2 TTC21B CD99 ATP6V0A1 GAD1 KDR HES3 CRTC3 MAP1B HSP90AA1 PRPF3 ZMAT4 UBE2T RRAS IFT52 CCL2 IL2 GREM2 MTHFSD LHX9 GDF11 ZC3H11B HNF1A CD300C
BRCA2 SNAP29 SP7 GATA1 ARHGAP1 LGSN PEX6 RPS19 ARL8B EZH2 HSP90AB1 TTR CRABP1 TMEM161B NSDHL DYNC1LI1 MAFG GJC1 HSPA5 CADM2 GLUL CREB3 CRB1 LHX6 MAP2K1
SCO2 SNRPN CDH4 RBFOX3 AIMP2 ZNF286A TCF4 ADAMTS10 TCF12 CA9 TENM4 CABP4 DPM2 ATP13A1 BDNF CUX2 PRKD1 SMAD5 PPARG OPA3 FAM9B IFT43 COX6B1 COL4A3 BBS4
KRAS CCNL2
